Organism: Homo sapiens
Source: Harmonizome dataset GeneRIF Biological Term Annotations
Set type: biological term
Association: gene-biological term associations from literature-supported statements describing functions of genes
Measurement: association by literature curation

Genes (119):
IL10, TLR4, TLR3, GPX1, TACR1, CEBPD, STAT3, CD200, IGF2, CCL21, LPAR2, DAB2, SNCA, PSMD4, CXCL12, CCN4, RUNX1T1, HSPD1, LCN2, SOD1, WNT1, CX3CR1, EPO, NCOA3, ADORA2A,
ALOX5AP, TREM2, P2RY12, CXCL8, TP53, C1QA, CCR2, AKT1, ADGRE5, SLC1A2, CCL2, EBAG9, ABCG4, XIAP, DISC1, GRN, ENPP2, MAPK14, IL7, TFAM, APP, HTT, CD163, PLA2G4A, PIK3CA,
BECN1, NCR1, SIRT5, CD68, IL4, TPSAB1, MARVELD2, PTGS2, TGFB1, IGF1, IRF3, IL34, IFNG, P2RX4, ESR2, CD4, ADAMTS13, P2RX7, ALOX5, IL1B, TDO2, KCNK9, TLR2, MST1, MPO,
ICAM1, CNR2, MMP12, GRB2, PSEN1, CYBB, CCL8, FAS, SIGLEC11, AGER, F2RL1, PLG, HMGB1, YY1, PTGES3, NFKB1, MOK, PTGES, FAAH, CCNT1, NF1, CD200R1, LPAR3, PRNP, MIR146A,
TBCB, DOCK2, CCR5, BIRC3, CLIC1, TNF, ETS1, KLRK1, NOS2, CXCR1, CRYAB, IL23A, C3, TSPO, APCS, CX3CL1, KDM6B, LPAR1, IL16

Set: microglia
The small, non-neural, interstitial cells of mesodermal origin that form part of the supporting structure of the central nervous system. They are of various forms and may have slender branched processes. They are migratory and act as phagocytes to waste products of nerve tissue. (BRENDA Tissue and Enzyme Source Ontology, BTO_0000078)
